PMC3470785-NIHMS377161-supplement-3.pdf-620-TIGD6 TIGD6
Homo sapiens, Enrichr library Rummagene transcription factors

Study: PMC3470785
Set type: gene sets mined from supplementary tables of open-access papers
Resource: https://rummagene.com/

Genes (41):
GBP4 ECEL1 SYT11 GCSAM ZNF426 NR4A3 PRDM2 H3C13 ASB12 GMPR FLCN IMP3 GUCY2D TBC1D10B SLC35F3 COX7B2 PICALM TSR1 EIF2AK2 DVL2 ELAVL3 RFLNA CXCL5 HEYL PROCR
CRAMP1 CLDND1 S100A14 TEX35 SGTB AARS1 GBP7 CSDC2 PROC CYP2R1 FRMD4A BRSK1 TMF1 H3C14 CXCL6 H3C15
